mesonephric tubule formation
Bos taurus, Gene Ontology annotations

The developmental process pertaining to the initial formation of a mesonephric tubule from unspecified parts. A mesonephric tubule is an epithelial tube that is part of the mesonephros.

Identifier: GO:0072172
Parent terms: is a nephron tubule formation; part of mesonephric tubule morphogenesis
Child terms with annotated genes: ureteric bud formation (3); specification of mesonephric tubule identity (1)
Aspect: biological process
Evidence codes: IEA electronic annotation

Genes annotated directly (1):
- SIX1 (SIX homeobox 1): involved in, IEA

Further genes annotated to more specific terms (4):
- GREM1 (gremlin 1, DAN family BMP antagonist)
- OSR1 (odd-skipped related transcription factor 1)
- GATA3 (GATA binding protein 3)
- NOG (noggin)
